Structure: Dpppaa
Species: Caenorhabditis elegans
Database: Alliance of Genome Resources curated wild-type expression
Description: Embryonic cell of pedigree Dpppaa.
Identifier: WBbt:0005858
Parent terms: is a body wall muscle cell from D lineage; is a embryonic cell; is a DMR muscle

Genes expressed here (3):
- fkh-2 (Forkhead box protein fkh-2): (Nematoda Life Stage, in situ reporter) PMID:11044397
- pha-1 (F-box domain-containing protein;FTH domain-containing protein): (Nematoda Life Stage, in situ reporter) PMID:7607088
- hlh-1 (Myoblast determination protein 1 homolog): (Nematoda Life Stage, RNA in situ) PMID:7607073
